GO Biological Process Annotations 2015
Organism: Homo sapiens
Source: Harmonizome

regulation of pro-b cell differentiation: FLCN, FNIP1, HES1, HES5, NOTCH1
  Any process that modulates the frequency, rate or extent of pro-B cell differentiation. (Gene Ontology, GO_2000973)
n-terminal peptidyl-alanine trimethylation: NTMT1
  The trimethylation of the N-terminal alanine of proteins to form the derivative peptidyl-N,N,N-trimethyl-L-alanine. (Gene Ontology, GO_0018012)
positive regulation of clathrin-mediated endocytosis: DAB2, SCYL2, WASL
  Any process that activates or increases the frequency, rate or extent of clathrin-mediated endocytosis. (Gene Ontology, GO_2000370)
cleavage furrow ingression: ALKBH4
  Advancement of the cleavage furrow from the outside of the cell inward towards the center of the cell. The cleavage furrow acts as a 'purse string' which draws tight to separate daughter cells during cytokinesis and partition the cytoplasm between the two daughter cells. The furrow ingresses until a cytoplasmic bridge is formed. (Gene Ontology, GO_0036090)
mesonephric duct formation: HNF1B, WNT9B
  The developmental process pertaining to the initial formation of a mesonephric duct. A mesonephric duct is a tube drains the mesonephros. (Gene Ontology, GO_0072181)
antibacterial peptide secretion: MMP7
  The regulated release of an antibacterial peptide from a cell or a tissue. (Gene Ontology, GO_0002779)
thymidine biosynthetic process: DHFR2
  The chemical reactions and pathways resulting in the formation of thymidine, deoxyribosylthymine thymine 2-deoxyriboside, a deoxynucleoside very widely distributed but occurring almost entirely as phosphoric esters in deoxynucleotides and deoxyribonucleic acid, DNA. (Gene Ontology, GO_0046105)
peptidyl-cysteine methylation: RAB3B, RAB3D, RAB6A
  The methylation of peptidyl-cysteine to form peptidyl-S-methyl-L-cysteine. (Gene Ontology, GO_0018125)
arginine import: SLC11A1, SLC7A2
  The directed movement of arginine into a cell or organelle. (Gene Ontology, GO_0090467)
mating: ABAT, OR2H2, PI3
  The pairwise union of individuals for the purpose of sexual reproduction, ultimately resulting in the formation of zygotes. (Gene Ontology, GO_0007618)
transposition: SETMAR, THAP9, VRTN
  Any process involved in mediating the movement of discrete segments of DNA between nonhomologous sites. (Gene Ontology, GO_0032196)
chylomicron remodeling: APOC2, LPL
  The acquisition, loss or modification of a protein or lipid within a chylomicron, including the hydrolysis of triglyceride by lipoprotein lipase and the subsequent loss of free fatty acid. (Gene Ontology, GO_0034371)
mesonephric duct morphogenesis: GPC3, HNF1B, OSR1, WNT9B
  The process in which the anatomical structures of the mesonephric duct are generated and organized. A mesonephric duct is a tube drains the mesonephros. (Gene Ontology, GO_0072180)
circadian sleep/wake cycle process: BTBD9, HCRTR2, STAR
  A behavioral process involved in the cycle from wakefulness through an orderly succession of sleep states and stages that occurs on an approximately 24 hour rhythm. (Gene Ontology, GO_0022410)
putrescine biosynthetic process from arginine: AGMAT
  The chemical reactions and pathways resulting in the formation of putrescine, 1,4-diaminobutane, from other compounds, including arginine. (Gene Ontology, GO_0033388)
phosphoanandamide dephosphorylation: PTPN22
  The process of removing one or more phosphate groups from a phosphorylated anandamide. (Gene Ontology, GO_0035644)
regulation of pro-t cell differentiation: ZBTB1
  Any process that modulates the frequency, rate or extent of pro-T cell differentiation. (Gene Ontology, GO_2000174)
positive regulation of nad(p)h oxidase activity: AGT, AGTR1, RFK
  Any process that activates or increases the activity of the enzyme NAD(P)H oxidase. (Gene Ontology, GO_0033864)
l-lysine import: SLC7A2
  The directed movement of L-lysine into a cell or organelle. (Gene Ontology, GO_0061461)
centrosome cycle: BRCA1, CDK1, CETN3, GADD45A, NPM1, TUBE1
  The cell cycle process in which centrosome duplication and separation takes place. The centrosome cycle can operate with a considerable degree of independence from other processes of the cell cycle. (Gene Ontology, GO_0007098)
cellular response to triglyceride: GPLD1
  Any process that results in a change in state or activity of a cell (in terms of movement, secretion, enzyme production, gene expression, etc.) as a result of a triglyceride stimulus. (Gene Ontology, GO_0071401)
cellular response to bacterial lipopeptide: CD36, TIRAP, TLR1, TLR2, TLR6
  Any process that results in a change in state or activity of a cell (in terms of movement, secretion, enzyme production, gene expression, etc.) as a result of a bacterial lipopeptide stimulus. (Gene Ontology, GO_0071221)
preantral ovarian follicle growth: AMH, GPR149
  Increase in size of follicles surrounded by two or more layers of granulosa cells up to the onset of antrum formation. (Gene Ontology, GO_0001546)
lateral motor column neuron migration: DAB1, LHX1, RELN
  The orderly movement of a lateral motor column neuron from one site to another. A lateral motor column neuron is a motor neuron that is generated only on limb levels and send axons into the limb mesenchyme. (Gene Ontology, GO_0097477)
ventricular cardiac muscle cell differentiation: MEF2C, MYOCD, RARA, RARB, RXRA, RXRB
  The process in which a relatively unspecialized cell acquires specialized features of a ventricular cardiac muscle cell. Cardiac muscle cells are striated muscle cells that are responsible for heart contraction. The ventricle is the part of the heart that pumps blood out of the organ. (Gene Ontology, GO_0055012)
aggresome assembly: HDAC6, PRKN, TRIM37, UBD, VCP
  The aggregation, arrangement and bonding together of a set of components to form an aggresome; requires the microtubule cytoskeleton and dynein. (Gene Ontology, GO_0070842)
regulation of peptidyl-cysteine s-nitrosylation: ACE, ATP2B4, DMD, NOS1AP, SNTA1
  Any process that modulates the frequency, rate or extent of peptidyl-cysteine S-nitrosylation. (Gene Ontology, GO_2000169)
isoleucine catabolic process: BCAT2
  The chemical reactions and pathways resulting in the breakdown of isoleucine, (2R*,3R*)-2-amino-3-methylpentanoic acid. (Gene Ontology, GO_0006550)
cgmp catabolic process: PDE10A, PDE11A, PDE1A, PDE1B, PDE2A, PDE5A
  The chemical reactions and pathways resulting in the breakdown of cyclic GMP, guanosine 3',5'-phosphate. (Gene Ontology, GO_0046069)
positive regulation of ubiquitin-dependent endocytosis: VPS28
  Any process that activates or increases the frequency, rate or extent of ubiquitin-dependent endocytosis. (Gene Ontology, GO_2000397)
